Set: nova1
Species: Homo sapiens
Database: Harmonizome dataset GeneRIF Biological Term Annotations
Description: neuro-oncological ventral antigen 1. This gene encodes a neuron-specific RNA-binding protein, a member of the Nova family of paraneoplastic disease antigens, that is recognized and inhibited by paraneoplastic antibodies. These antibodies are found in the sera of patients with paraneoplastic opsoclonus-ataxia, breast cancer, and small cell lung cancer. Alternatively spliced transcripts encoding distinct isoforms have been described. [provided by RefSeq, Jul 2008] (NCBI Entrez Gene Database, 4857)
Set type: biological term
Association: gene-biological term associations from literature-supported statements describing functions of genes
Measurement: association by literature curation

Genes (2):
ELAVL4, NOVA1
